microRNA set: Ppara
Species: Mus musculus
Database: miEAA, miRTarBase mature

microRNAs (10):
mmu-miR-10a-5p, mmu-miR-10b-5p, mmu-miR-124-3p, mmu-miR-129-5p, mmu-miR-22-3p, mmu-miR-27a-5p, mmu-miR-3064-3p, mmu-miR-467b-5p, mmu-miR-467e-5p, mmu-miR-467h
